# positive regulation of immune system process

Organism: Sus scrofa
Source: Gene Ontology annotations
Aspect: biological process
Further genes annotated only to more specific terms: 563
Evidence codes: IEA electronic annotation

Any process that activates or increases the frequency, rate, or extent of an immune system process.

Genes annotated directly: involved in, IEA (11):
- A0A286ZJZ7
- C3AR1 (complement C3a receptor 1)
- CD4 (CD4 molecule)
- CD47 (CD47 molecule)
- CD80 (CD80 molecule)
- CSF1 (colony stimulating factor 1)
- RASGRP1 (RAS guanyl releasing protein 1)
- RIGI (RNA sensor RIG-I)
- THBS1 (thrombospondin 1)
- TYROBP (transmembrane immune signaling adaptor TYROBP)
- XRCC6 (X-ray repair cross complementing 6)

Identifier: GO:0002684
Synonyms: up regulation of immune system process; up-regulation of immune system process; upregulation of immune system process
Parent terms: is a regulation of immune system process; is a positive regulation of biological process
Regulates: positively regulates immune system process
Child terms with annotated genes: positive regulation of antigen processing and presentation (2); positive regulation of tolerance induction (1); positive regulation of leukocyte migration (70); positive regulation of leukocyte activation (179); positive regulation of immune effector process (133); positive regulation of neutrophil apoptotic process (3); positive regulation of immune response (400); positive regulation of hemopoiesis (85)
